Organism: Mus musculus
Source: miEAA, GO Annotations indirect mature

microRNAs (1):
mmu-miR-182-5p

microRNA set: myoblast fate determination (GO:0007518)
